Organism: Homo sapiens
Source: Human Phenotype Ontology gene annotations

Genes with this phenotype in their diseases (3):
- VPS33B (VPS33B late endosome and lysosome associated): keratoderma-ichthyosis-deafness syndrome, autosomal recessive (OMIM:620009, 3/3)
- SMARCAD1 (SNF2 related chromatin remodeling ATPase with DExD box 1): palmoplantar keratoderma-sclerodactyly syndrome (OMIM:181600)
- CTSC (cathepsin C): Haim-Munk syndrome (OMIM:245010)

Phenotype: Congenital palmoplantar hyperkeratosis
Abnormal thickening of the skin on the palms and soles that is present at birth.
Identifier: HP:0007545
Synonyms: Congenital palmoplantar keratoderma; Congenital palmoplantar keratodermia; Congenital palmoplantar keratosis
Parent terms: is a Palmoplantar hyperkeratosis
